Organism: Homo sapiens
Source: miEAA, NPInter mature

microRNAs (1):
hsa-miR-129-5p

microRNA set: NONHSAG031652
